protein complex involved in cell-cell adhesion
Homo sapiens, Gene Ontology annotations

Any protein complex that is capable of carrying out some part of the process of cell-cell adhesion.

Identifier: GO:0098635
Parent terms: is a protein complex involved in cell adhesion
Child terms with annotated genes: galectin complex (2)
Aspect: cellular component
Evidence codes: ISS sequence or structural similarity; NAS non-traceable author statement

Genes annotated directly (4):
- NLGN1 (neuroligin 1): part of, NAS PMID:18084303
- NRXN1 (neurexin 1): part of, NAS PMID:18084303
- IZUMO1 (izumo sperm-oocyte fusion 1): part of, ISS
- GLIPR1L1 (GLIPR1 like 1): part of, ISS

Further genes annotated to more specific terms (2):
LGALS1, LGALS2
